Endothelial cells, Sinus node
Mus musculus, singleCellBase

Subtypes: Vascular endothelial cells
Papers: Quantitative proteomics and single-nucleus transcriptomics of the sinus node elucidates the foundation of cardiac pacemaking
Tissue: Sinus node

Markers, PMID 31253831 (1):
- Ptprb Icam1 Vwf Ldb2 Pecam1 Cdh5
